GO term: DNA replication initiation
Species: Escherichia coli K-12
Database: Gene Ontology annotations
Description: The process in which DNA-dependent DNA replication is started; it begins when specific sequences, known as origins of replication, are recognized and bound by the origin recognition complex, followed by DNA unwinding.
Identifier: GO:0006270
Synonyms: DNA-dependent DNA replication initiation
Parent terms: is a DNA metabolic process; part of DNA-templated DNA replication
Child terms with annotated genes: cell cycle DNA replication initiation (1)
Aspect: biological process
Evidence codes: IBA biological aspect of ancestor; IDA direct assay; IEA electronic annotation; IMP mutant phenotype; NAS non-traceable author statement

Genes annotated directly (9):
- dnaA (chromosomal replication initiator protein DnaA): involved in, IDA PMID:12366835; IDA PMID:17420252; IDA PMID:20129058; IEA; 1 more
- dnaB (replicative DNA helicase): involved in, IDA PMID:20129058; IDA PMID:30797687; IBA
- dnaC (DNA replication protein DnaC): involved in, IDA PMID:20129058; IDA PMID:30797687; IBA
- hupA (DNA-binding protein HU-alpha): involved in, IDA PMID:12366835; NAS PMID:31830036; IEA
- hupB (DNA-binding protein HU-beta): involved in, IDA PMID:12366835; NAS PMID:31830036; IEA
- priA (primosomal protein N'): acts upstream of or within, IMP PMID:7525276 | involved in, IBA
- priB (primosomal replication protein N): acts upstream of or within, IMP PMID:15716497
- priC (primosomal replication protein N''): acts upstream of or within, IDA PMID:8663105
- ydaV (putative ATP-binding protein YdaV): involved in, IBA

Complexes and other annotated entities (7):
- dnaA oligomeric complex: involved in, IDA PMID:17420252
- dnaA-dnaB-dnaC loader complex: involved in, IDA PMID:20129058
- DnaA-HU complex, variant hupA: involved in, IDA PMID:12366835
- DnaA-HU complex, variant hupAB: involved in, IDA PMID:12366835
- dnaB-dnaC complex: involved in, IDA PMID:30797687
- HU complex, variant hupA: involved in, NAS PMID:31830036
- HU complex, variant hupAB: involved in, NAS PMID:31830036

Further genes annotated to more specific terms (1):
dam
